# ORC1

Organism: Saccharomyces cerevisiae
Source: YeastEnrichr library PPI Hubs BioGRID 2018
Set type: interaction partners of the named gene

Genes (325):
MNP1, CTF18, NHP6A, RPS17A, RLP24, RPL26A, FKH2, RSM24, RPS16A, HCA4, YPT32, MRPL35, NOG2, RPL35B, MRP2, AXL1, TAF6, RIM1, RPS25B, SWC4, RTT102, SET2, TRM1, INO80, YDR210C-D,
TOP2, YNR021W, RPS0B, RPL32, ITC1, ACT1, SNL1, UTP15, RPL4A, RPL10, FOB1, SSB2, PFK27, GAT1, RLP7, FKH1, SAP30, TSA1, EBP2, CHL1, RPL36B, PFK26, NOP58, RPL8B, COQ4,
RPO26, RPL1A, YBR012W-B, MRPL13, RPC10, BMH2, RPL34B, FBA1, ABF2, PCL7, JEM1, RPF2, RPL43A, RPL4B, SPT21, HTZ1, IMP4, RPS24B, ISD11, TAF4, GGC1, RPS8B, TDH1, MRPL4, RPL16B,
RPL13B, DPB4, RSC3, RPL18A, TRE1, ORC2, RPL3, HAT1, YHS7, RSC8, RPS6A, HHT2, SAS10, TIF6, DED1, KRR1, FHL1, MRP4, YHM2, RPL42A, RPL25, RPL15A, NOP7, GIS2, RPS13,
MRPL51, CKA2, RPS22B, RPS5, TAF14, HHT1, RPC37, BRX1, IPI3, HSP10, RPL14A, CIC1, RVB2, TAF12, RPL7B, PRP43, RPC34, RPS14B, SET1, HHF2, NOP12, RPC19, MCM3, RPB5, MRPL25,
CDC14, ORC1, IME2, YKL222C, RPL21B, RPB8, RPL15B, CKB1, RPL33B, SPT10, RRP9, PET9, MRPL49, MRPL15, RPL6A, IES1, BUD21, SCS2, RPL11A, RPS20, MIS1, RPS31, GAR1, MAE1, MCM4,
MOT1, RSM26, RXT2, RPL31B, BUR6, ILV6, KAR2, NOC3, HMT1, NOP1, KGD2, CBR1, SDS3, NOP53, RPL17A, REB1, RPL6B, RPS11A, HTB2, RPS1A, RAD3, NUP82, LAT1, ORC4, RPL38,
ORC5, MCM10, RRN5, HTA2, PDB1, RPS1B, RPL27A, MAM33, GCV1, RPL36A, MRP1, FRT1, NAB3, DID2, ARP9, MSS116, RPL20B, MRPL23, FPR3, MRP51, ERV25, RPS18B, CCR4, RPF1, SKG6,
RPL23B, NOP16, PCH2, RPS3, RRP1, PUF3, YTA7, RPB10, NOG1, RPS15, NUG1, YDJ1, RPS2, RPL16A, YCR087C-A, OLE1, IMG1, HAT2, NOP15, SRM1, SNF5, CKB2, RPL18B, CDC28, RPL13A,
MRPL3, CLB5, SSS1, ACP1, BMH1, PAB1, MRPL10, MCM6, PIL1, NHP6B, SSC1, RPL28, RPL24A, TAH11, RPS23B, SSB1, RPL39, RPC40, CDC6, NOP10, APL5, PMA2, FPR4, CKA1, RPS9A,
NOP4, ILV2, ARP4, RPL20A, RPS26A, RPS7A, MAK16, HMO1, MRP20, RCK1, RAD5, RPP2B, AIR1, RPL30, SPT15, HSP60, HAS1, STE12, MRPS35, RPL9B, MCM7, ORC3, HHF1, MPD1, RPL14B,
KAR5, RPS4A, NOC2, UTP9, NSA1, HHO1, HTB1, HSM3, DPB2, MRPS9, ATP2, RPC82, RPP0, ORC6, DNAJA3, ERB1, SIR1, MRPL20, RVB1, KIN1, DPM1, TDH2, RPL19A, NOP56, NUC1,
NHP10, RPL33A, TEF1, IES4, YRA1, NPL6, HSP42, RSM27, MRPS5, MCM2, MCM5, RPL12A, ISW1, HTA1, RPL5, RPL24B, RPL2B, ILV5, ACC1, RPS9B, RPC53, NSR1, APL4, LOC1, SSA2
